# NCOR1 (nuclear receptor corepressor 1) (part 3 of 4)

Organism: Homo sapiens
Source: TFLink, small- and large-scale evidence

Targets, continued:
RPN2, CERS5, LYRM2, LAIR1, BKGD, ZNF189, GXYLT1, BST2, RPL19, ELAVL4, ENC1, HELLS, GRSF1, LOXL3, GBA1, TRAV14DV4, COPS7A, DNAJC25, TRMT10A, ISYNA1, DNAH11, RAD18, DHX29, P4HTM, CCNB1IP1,
SNAI3, RAB1A, TASOR, JAKMIP1, KANTR, ZPBP, UFSP2, SEC31A, SETD7, RNF10, BTBD7, GLB1L3, CHAD, CCR10, TBKBP1, ZNF513, CFAP97D1, DCTN2, NHERF2, VCPKMT, ABTB1, CENPP, ABCD2, LIG4, TMEM125,
CHP1, CHD3, ARHGAP22, FUNDC1, NSMCE4A, CCDC157, COQ7, ATG4C, RAB12, NUDT14, IFNLR1, RABEPK, RCHY1, ZNHIT1, VPS29, MRPL55, SNRNP27, ADAMTS15, GNPDA2, TDG, WIPF3, NOLC1, AFG2B, DAGLA, BCL2L13,
YIPF2, RETSAT, SF1, ASNS, DOCK4, RPL29, SNX8, PSMG3, PCBP3, NOL11, C15orf40, P3H1, GTF2F1, DUSP28, ABI1, MAP3K14, OTUD6B, PIERCE2, SYT11, ZBTB37, ZNF736, TMED3, VPS35L, ZNF436, MAPK7,
CMTM3, POLA1, AZU1, UBR3, DDX46, PAXBP1, APH1A, TXNRD3, PLAUR, F11R, TLL2, SLCO5A1, HMGN3, ATP7A, RESF1, CAMK4, CRB3, TSPYL2, ANKRD35, BCL11B, SPIRE2, ST3GAL6, LPCAT3, ZCWPW2, NTRK2,
CHMP2B, CCNI, GRM1, MX1, CCDC117, BIRC3, HNRNPK, EPC1, TESMIN, HEATR5A, BEST3, ZSWIM8, FRG1, TBC1D12, ITGB2, LRRC7, NAP1L3, UFL1, OSBPL10, TOE1, AMIGO2, P2RY8, GTPBP2, IFNAR2, TMEM140,
CACNA1G, ANKRD39, HAUS3, PPP1CB, NLRC5, COPS7B, BAALC, LRRN3, LY6G6F, AGL, MEX3C, OS9, SRRM5, USP14, ZNF805, F2RL3, FXN, NME1, UGT1A1, ZNF414, KLK4, SYNGR3, PSMC4, MRS2, TNFSF8,
ZNF440, BAZ1B, MZT2A, TRIM25, ZNF555, NAMPT, DPP9, MXD3, TRGJP2, PSMA8, WFIKKN1, PCOLCE, INHBE, USP5, RAB11FIP5, ISG15, NSFL1C, SEC11C, TMEM218, MINPP1, DVL2, ARHGEF10, HTR3A, STATH, TCTA,
CNTNAP1, YOD1, CNIH3, VMAC, POLR3G, FSD1, SCGB2A1, TIPARP, ADORA2A, SUPT5H, MYO6, ADAMTS4, SIRT7, EIF4A1, RAB11FIP1, DERL2, PRELID3A, APOBEC3C, ORC6, CRACR2A, ADCK1, CTNNBL1, PSME3, SYNRG, GGA2,
TAF8, SLC1A4, HNRNPR, DNAAF2, ATP2C2, ZC3H12C, MAN1A1, RAD1, TRIM5, NCOA5, ARMCX4, DNPH1, CCDC22, PHYHIP, CPT1C, STX5, SAMD14, ZSCAN10, SLC25A40, AGTR1, HSPA1L, SEMA4D, CASK, SLC23A3, DCAF12,
CREBBP, ZNHIT2, GAS1, KLHL8, ZNF331, MPO, SLC60A2, TTLL5, NAA30, BTN3A3, CIMAP3, LAPTM5, KAT2A, MT-CO3, TBC1D23, PTGS2, CD7, HDDC2, PHTF2, ENDOG, SETD1B, D2HGDH, TET3, VPS36, BUB3,
CACNA2D1, TDRD6, TMEM50A, SAP18, HSPB2, CAMKMT, METAP1, STRIP1, LTB4R, TXNRD1, AHI1, KIAA0586, CRABP2, CXCL6, GPATCH3, STKLD1, NRROS, PTPRG, GTF3C1, CDKN2B, ZNF517, NEGR1, LRRC4B, IRF2, RAB3IP,
CYB561D1, HSF2BP, RPP25L, CEP89, TACC1, HLA-DMB, ERGIC1, SUGP1, MACROH2A1, ERLIN2, PRMT1, PTBP2, MED24, TTC5, SOS2, LGALS13, SHQ1, AMN, NADK2, CD34, CHAMP1, CENPF, SIGLEC12, CCNP, BLVRB,
PAFAH1B3, SEPTIN5, GCFC2, TMED2, GGCT, MTA2, MYBL1, FAH, ZNF691, MAPK14, PRIM1, IL21R, MNAT1, SFXN3, NRG4, SLC46A1, PLOD3, OR10C1, C6, GEMIN7, UTP23, TMEM64, KRTCAP3, THAP11, PEX12,
ZDHHC3, TRIM28, GDPD5, CCDC126, ZNF76, TPT1, GREB1L, PROSER1, AKIP1, SLC7A10, CDKN2A, LATS1, BICD2, ZMAT1, GORASP1, CRELD2, PBX1, TMEM128, RBM39, CHST12, ADAT2, RPAIN, EIF2AK4, CBX6, PSEN1,
BCAT2, ZBTB17, MORN4, TMEFF2, NUCKS1, CPEB2, POC1B-GALNT4, SNTG2, DNAJB14, PGLYRP1, SCCPDH, SHARPIN, FNDC9, RWDD2B, BOD1L1, ZBTB21, RINL, CCDC87, HADH, WDR26, PRRT1B, LAPTM4B, OGDHL, ARHGAP21, EAF2,
RABL2A, ACER3, FAHD2A, DNAAF19, SUOX, PHF1, MZT1, ARG2, EML3, TSSK6, UTP6, TNFAIP2, CHRAC1, SUCLG2, UTP20, GPR146, ENTPD5, BARX2, SLC37A3, RTP5, WFDC1, DDT, RRAS2, CMC2, YIPF4,
LBX2, FKBP7, TRIB3, ACTC1, SMPD1, USF1, SUCLA2, UBE2A, AIG1, CATSPERQ, TOM1, SMAGP, RNF125, VPS8, CCDC116, ASPHD2, ATP5F1E, TMEM102, PIK3R4, RCC2, POLR3B, VPS13B, AGBL4, LDAH, RIMBP3B,
CEP112, DUSP11, AEBP1, SLC2A1, SVIL, NAP1L1, REPS1, HSPA1B, EFNB2, C2CD3, ARPIN-AP3S2, ZNF570, WBP1, TRPT1, ANKRD26, BEND3, EYA1, NLK, CTBP2, USP45, PEX19, NSA2, SUDS3, CASC3, MMRN1,
MARCKS, GRAP2, CEP70, NFIC, NXF1, LRRC27, GEMIN4, LOC400499, CDK11A, RIOK3, FN3KRP, TSPAN13, NSUN4, VPS13D, MMP8, DTNA, LRTOMT, TEX14, GLIPR1L1, DDX1, IQCN, MTCH1, DUSP5, HNMT, RAB27A,
TTC33, PDCD6, ADRM1, MPDZ, ACYP1, OGG1, COX15, TERT, STAT1, PODNL1, RNF31, SMDT1, MSRB2, USP36, NAPB, PSRC1, ARMC5, IRAK4, SAT1, TRBV5-5, PHF21A, TEX10, EBNA1BP2, SHPRH, ZNF616,
PPIL1, CNNM3, AP3S2, FUNDC2, ERAP2, CCDC8, PYM1, PRICKLE4, DNAJC3, PFN2, POLR2A, MAG, EIF2B3, EBF1, GPR55, MED26, ZNF584, IGKV2D-28, RUNX3, MED14, OXA1L, BCAR3, ADGRG5, PRR36, EFCAB10,
SWI5, KLF10, MMRN2, CDKN1A, MED29, ACAT1, KCNK12, DDB2, TLR9, DEPTOR, RCBTB1, SCMH1, OSBPL7, TMEM80, TPM1, WDR91, CDYL2, STOML1, CCNQ, RAD50, ASB13, CTSE, DCAF11, SLC38A12, LACTB,
GOT1L1, DNAJC19, C6orf141, ZNF704, TSC22D3, THADA, ZAR1L, ATP9B, GNPDA1, PACRG, ZDHHC14, POLR2C, PSMB2, TLX1, PDE1B, FGF20, IL22RA1, PDZK1, SAR1A, APEH, SYNPO, XPNPEP1, SGSM1, BAMBI, MYLK,
TLCD3B, MINDY1, LAD1, ZNF830, PARM1, ANXA5, ERICH1, MT1A, ATF6, NR6A1, AZIN2, SLC25A6, RFX4, G6PC3, SLC68A1, SAMM50, ADAMTS1, MAPDA, NLRP2, RAB5IF, TMEM87B, PSORS1C1, SLC22A13, WDR93, AHSA2P,
ANO10, COMMD9, CRYGN, TNNT2, MOB4, DCUN1D4, TBC1D4, HPSE, KIF7, GAA, TPD52L1, PIGH, VPS52, TG, RGS7BP, EMC9, APOA2, RBMS1, PLA2G4B, DMRTA2, DNAJC11, NFATC1, AKAP12, ZBTB7B, INPP5E,
PHF6, PHACTR2, CPD, FAM199X, DLC1, BCL3, PPP4C, NRG1, KDM3A, EMC7, SPRY4, PRODH2, ALG9, CTU2, TENT4B, ACTR2, ZFX, KEAP1, MPP3, MRFAP1, CAD, RAD9A, HUS1, NT5DC3, KCNH5,
ESF1, ULBP3, PPIC, HBZ, KRAS, GULP1, RFT1, SLC34A3, FXYD1, PPP4R4, SERF2, TSPAN4, VASH2, MARK1, ABCA1, MARS1, PABIR3, UNC5CL, SNX17, LUZP1, STIP1, AMT, SLC23A2, C6orf136, SLC22A5,
PGC, CYTH2, PPARG, IBA57, CDHR5, EIF3D, COL21A1, B3GNT2, CACFD1, PHLPP1, PHC3, HEATR1, POLR2J2, PHRF1, MAP2K4, NFYC, POP7, SEC24A, SIRPB2, ABCB10, GRXCR2, GPR162, FLACC1, FOXN4, LURAP1L,
ATIC, INTS6L, INPP4A, PHLDB1, ITGA3, TMEM160, YWHAH, NUP107, ATG10, TUBB4B, DCLRE1C, KAT2B, CCDC13, STK24, USE1, FOS, ULBP2, MZT2B, PPIP5K2, MAIP1, NUDT19, RRAGB, ZNF598, MRPL18, NIPAL1,
CCNJL, MISO1, JRK, ZNF155, GTSF1, AKR1C1, SEMA4F, ZNF777, YES1, NOP58, CD58, ABHD4, HSPA6, LRP6, RGS19, GPATCH8, POFUT2, TMEM230, HPS5, ZNF345, BSG, LONP1, UBLCP1, TRA2B, SH3YL1,
NECTIN1, TNXB, CAPN14, SERPINC1, TNIP2, SIM2, CEP83, TMEM101, SELENOI, PACS2, LAMTOR1, SMIM35, RPA1, ABHD12, HIP1R, FUT4, SLC38A3, EP300, CBX2, HMCN1, FAABTP, AQP10, EPM2AIP1, BRD3OS, TK2,
HMG20B, CLPP, KCTD6, CHCHD10, PRPF38A, ABHD2, WIPI2, ZMAT5, TMED4, PLEKHA1, ARIH2, TOX2, PCED1B, GNB4, SRSF4, PSTPIP2, TAF1B, FZD4, ANXA2, TIMMDC1, UCHL1, AGER, PYGB, IK, MTHFR,
ZNF623, SPATA17, RAB3IL1, SLC38A5, RELB, MRPL12, ACE, H2AC4, ITPR2, FKBP3, SNRPA1, MED30, PNPLA8, MPZ, ZMPSTE24, ELOF1, HSF4, RAE1, NCOA2, MTFMT, CP, POGZ, BTN2A2, OR4D10, APOOL,
SS18L1, RNF166, NXF3, MEST, FUS, RAP1GAP2, SLC25A10, UBE3B, AGO2, RNASET2, TRMT13, RAB21, MED9, OSBPL8, CEP135, GAS2L2, GCSAM, POLR3E, CCDC142, ZNF629, ERP27, DRAP1, LONP2, RPS27L, RRM2B,
VRK2, LRRC61, SFT2D1, ZC4H2, TSR3, IL2RA, MDS2, CREM, NTPCR, SLC16A1, MEAF6, HOXA2, ETFDH, MRTFB, C9orf152, SERPINF1, MYH10, PRRC1, ATR, ASTN2, PLXDC1, EXOSC10, CDH24, TLCD4, ATPSCKMT,
SPTLC3, RPS11, ZKSCAN5, HGS, KLHL23, CMTM8, IER3IP1, CFD, RASSF1, DAND5, RASA2, SETD5, GNAI1, GRHPR, MGRN1, SLC26A9, GRPEL2, IL6ST, HOXB9, ZNF783, GRIK4, ATCAY, DMRTC2, MED7, SLC39A4,
CD33, TP53INP2, ENOPH1, MED13L, CYB5R4, H2AC14, CRTC1, PGBD4, COX6B1, TAPT1, SCP2, NDUFA9, NDUFAF4, CELSR3, PRPF31, CRAMP1, FMN1, TBC1D8, HIBADH, KLLN, TMEM131, CREB5, LEAP2, CDK19, POLR2E,
IQUB, CCDC25, SLF2, SLC13A4, SLC39A9, ALKBH4, NOAZFP, RAN, IGKV2-28, MYO1D, DMTF1, SNX25, LEMD2, FLNC, ZFP69B, MRPL9, DDX24, DKC1, GMPR, CCDC196, CCNE2, CLIP2, KANK3, KCTD4, ARHGEF25,
UNC45A, NUDT16L1, TTC38, PODXL, MKS1, PCNX4, TIGD3, NICOL1, TRBV27, POLR2D, POLR2M, NFE2, GNPAT, GPAT4, TUBG1, GLI1, ARL5C, STAT5B, TNFRSF11A, COL7A1, APOBEC3D, PIGF, MBD3, ZNF460, ATOSB,
LRRC56, KCNS3, FBXO21, RHOB, MAP1B, SIRT3, TMTC4, THAP4, LRP2BP, POU4F2, AP4S1, LARP1B, PRKACA, GGT7, CCDC163, TRIM24, SPN, MVB12A, FAM3D, PARVB, DDX20, BMPR1B, CORO1B, PCSK4, RBM4B,
B4GALT4, ZNF397, KIF4A, SUPT3H, DFFA, SAXO1, SMPDL3B, RNF123, DEPP1, NDST1, CLN3, SNX4, ST13, CDC37L1, PRTFDC1, OFD1, PDCD2L, TRAF4, DDN, ABHD6, ZFP62, ANKH, GRB10, DEK, GPA33,
MEIG1, CCDC134, MAP4K4, PSD, ERCC5, BCAM, ZNF786, UBE2I, CBLL1, ZDHHC8, ROR1, ACADS, DCN, MLXIP, TAF9, SLC25A25, RAPGEF4, SRRT, H2AC11, CA14, ARHGAP15, ZNF33A, SNX3, OLFM3, TMEM98,
HJURP, RNASEK, ANKRD23, ANKRD42, HOXA6, MAZ, SYT13, YJU2, XKR9, VWA3B, LRRC57, TFAM, PTPRH, GDPGP1, TXNIP, SRGAP3, NFATC2IP, VAPA, CHPF2, DAZAP2, CDC50A, CDK5RAP1, FCF1, ICMT, MRFAP1L1,
SRGAP2, PPP2R5E, SEPTIN8, COPS4, TMEM86A, DNM1L, SBSPON, CPPED1, FAM227A, C16orf95, PURB, BARD1, ADAM22, IRF2BPL, ACOT13, FUCA1, XYLB, GAL3ST1, YIPF7, TMEM235, SRF, LTO1, ZBTB43, PRMT3, IQCK,
AP1S1, FAAP24, RPS26, DIO1, ETAA1, STMN1, SBNO1, SAXO5, GINM1, TRAPPC2B, CSTF3, SPART, ZNF680, TIPIN, NAPG, TEC, FERMT1, ERMARD, CHI3L2, ING4, H1-10, FIBP, FHOD3, RPL36A-HNRNPH2, ZNF276,
COPS5, CXCL9, CFAP43, TMEM116, NWD1, GARIN5A, GPR75, CEP131, SFT2D2, OARD1, TMEM9B, SLC30A4, FCGRT, SYNJ2, ST18, MAX, SLC30A1, IGHV3-23, PAQR5, KLHL7, CACNA2D4, TGFBR2, RNF114, PLEKHA6, INTS10,
RSBN1L, ZNF70, CLVS1, PDE5A, PTHLH, SPRR5, ATP8A2, NID2, THOC2, DNAJC24, WDR6, TIMM21, NUDT22, TCP1, ELMOD3, FBH1, SIDT2, PATL2, G6PC1, CCSER1, CLCN2, LMTK3, SELENBP1, CHCHD1, ENOSF1,
MZF1, BAHD1, SCARB1, POMT1, RHNO1, XTBD1, CDC45, SLC61A1, TPH1, SVBP, PYCR2, NPTXR, THOC1, IL6R, HBEGF, GCKR, SLC25A51, CSTF2, GTF2IRD2B, CHERP, ZFTRAF1, PIGN, LONRF3, FCHO2, ZNF567,
PLSCR1, MYO10, BAG1, CADPS2, ZNF696, HR, ABITRAM, SMIM8, YRDC, ABTB2, SREK1, KLF1, ING2, MYRF, MCTP2, PLAGL1, IP6K2, NSMF, COMMD1, RPGRIP1, SULT6B1, CREB3L4, ZCWPW1, NPY2R, CRMP1,
ACACB, RETREG3, PEX26, PPARGC1B, SNIP1, CYP4F11, SLC18A1, SRPRB, UGCG, ATP2A3, NRAS, IMMP2L, PEG10, DENND11, BRSK2, CHCHD7, MOV10L1, BCKDHA, ACOXL, SARS1, CCDC102A, ARK2C, EEA1, TATDN2, PLS3,
INTS4, PNP, RASSF3, MTRFR, GDAP2, WFDC2, STXBP5, SPAG5, UTRN, DIRAS2, PRCC, RNF152, PSMB7, KRT40, ADO, USP41P, GPHRB, MRO, TBC1D10B, FSTL1, ISLR2, FAM8A1, FGD5, CD200R1, SLC52A3,
SRD5A3, C1GALT1C1L, UBE2D1, TMED10, PANK2, PLSCR3, MPZL1, LOX, DMBX1, TBC1D16, TCEA1, DOC2A, DHRS1, OSTF1, SRBD1, CTSV, CX3CR1, SEPSECS, BAIAP2L2, PUM3, SUPT16H, SGO1, CECR2, ANKRD13B, MAP2K1,
TM4SF5, SUPT7L, DDX50, SNTG1, YIF1A, CA12, ATP9A, FBXL9P, ELMO2, KMT2D, TBCC, SOCS3, ALG13, PGF, AAMDC, OAT, KLHDC8A, MTAP, CDH20, SLC2A9, GDPD1, WDR77, ZNF551, FAN1, GPRC5A,
CCNT1, TMT1A, GOLGB1, GPLD1, AKAP1, DSTYK, ZBTB35, RAD51AP2, SSB, ZNF30, KRIT1, SAXO4, TSNAX-DISC1, PSMA3, AASS, ARHGDIG, MRPL47, CCDC120, PBRM1, LSM1, LIMD2, HOXD1, ATP5F1A, BIRC7, SIGLECL1,
TMEM53, ZKSCAN8, CTH, KANSL3, C8B, SDS, SIGMAR1, GOLGA7B, UFD1, RNF139, TINAG, MXD1, SCAF1, TTC9, TLE6, FBXL15, DIP2A, NUCLEOLIN, SORBS3, SEZ6, SPINT2, GADD45GIP1, GNG2, PPP2R3C, TMEM150B,
EIF2AK1, TOMM40, RDH5, SCYL1, STK10, KMO, GPR157, CCDC38, ZFP36, ATG4B, AHR, MRPS31, AFDN, TNRC6A, PPP5C, MATK, PTK2B, MYL6B, LRSAM1, SURF6, MMP11, KHDC4, PLEKHB2, UBN1, ATF7IP,
NME9, ECT2, DNAJC9, CAMK2N2, MAP4K3, B3GAT3, NKAPD1, MPLKIP, TMEM259, PGK1, RELL2, IKZF2, CCDC137, ELOVL6, SEL1L3, MRPL17, SYCP2L, CDC42EP3, OTOS, SPICE1, CHIC1, N4BP2L1, CAMK1D, ZBP1, DHX33,
GPD1L, TSSC4, NEURL3, RAP2C, CCL5, ALPI, ITLN2, DYNLL2, NATD1, FBXL5, NHLRC1, GADL1, RHEB, IFNAR1, ATP5F1C, ORC4, DAD1, PAH, NES, HIGD2A, UROS, NEIL3, SPDEF, FBXO9, FOSL1,
C8orf76, RHBDL2, ZNF224, CEP162, PCCA, OSTM1, SPINK9, ZNF672, TENT5C, ATP5F1B, DUS3L, TGIF2, UVRAG, PRKAR1A, EEF1A1, ELF3, RPF1, SNX10, SYBU, DHX36, PLIN5, OBSL1, TMEM204, GHR, FFAR4,
ACVR1C, PDE10A, DNAI7, DNAAF4, TM4SF4, PER2, TCFL5, ARMCX2, STX7, PARK7, CLEC2A, PPP2R5B, LRRK2, LY9, ZNF778, ANXA6, WDR89, CYLD, SLC20A1, CLN6, TNFSF14, HTR1E, APBB3, LAMTOR2, ARHGEF11,
PCGF2, RPRM, GJD4, CYB5D2, YWHAG, TREX1, ASDURF, ZNF507, APOC2, CPLANE1, GNB2, EVPLL, ZNF787, DHRS3, SEPTIN6, SIX5, RBM7, CFH, CCL20, FAM111A, TMEM132A, KLHDC3, KIAA1328, TRHDE, MOB1A,
LMNTD2, SMIM13, NIPAL2, CD68, SHBG, XIAP, LRRC8B, MDP1, TRIM40, MTSS2, SLC4A3, GCDH, TEKT3, SREBF1, TBC1D10A, PLK2, TXLNB, SLC27A4, DNASE2, CHURC1, HDC, HDHD5, CRACD, PREB, PUS1,
FUZ, MTFR2, LPP, BRD10, COX18, BAG4, ST7, MTG2, RPL37, MORN2, THOC7, COMP, SHCBP1, LYPLAL1, DCPH1, BFAR, DCTN3, MKI67, USP43, C1orf232, ZFP37, RELL1, ZNF845, FSCN1, ZNF395,
AHDC1, PRAP1, KIF22, S100A16, RASSF7, TMPRSS2, SIGLEC10, TMEM219, RBM47, BCL7C, CBR1, EPS8L3, TMEM127, TFF1, PLEKHH3, RAB36, TTC6, MBOAT2, LARS2, PIK3R1, EPB41L3, TIMM17A, GRB7, DNAJB6, ARSK,
ATPAF2, RHOT2, PLEK2, CLDND2, CTNNA2, PALM2AKAP2, NT5C, IDH3B, SPRING, SRGAP1, ARHGEF16, IKBIP, CPLX2, CACYBP, LRBA, MIA3, KIF16B, COPE, RBM3, PDCD5, SERPINI1, BTLA, CD207, KLF14, NUFIP2,
ZNF589, RNF217, HSP90AB1, METTL2A, FECH, RANBP3, SH3TC2, PGAP1, RAD23A, ZNF480, SERTAD2, GANC, PLCL2, HAUS1, KCTD2, SLC24A4, UBE3C, KMT2B, ATP8A1, ZMAT2, MFAP3L, MARCHF9, CNTN4, ALG10, NANP,
DBN1, ANK3, TSLIG3B, FYRD1, ALDH16A1, TMEM121, ZNF367, AGTRAP, SAT2, TAL1, CHDH, OTX1, CPT1B, BCL2L2, UBE2T, ZNF263, CCDC39, SMAD4, SPCS2, PMAIP1, PLOD1, C2CD4D, DDHD2, MCOLN2, HMGA2,
ZNF490, ELOVL7, NME2, ERCC3, COMMD3, PLCB3, ANKRD16, ZFAND5, GATA3, TUBGCP6, ORAI1, MEGF11, ELOVL3, MGLL, MYCL, RLN3, LRWD1, OLFM1, PSMA7, ABCD3, EXOC6B, SLC6A17, OVOL1, ZNF91, BRPF3,
STK17B, RARA, PFKFB1, BICDL2, NOX1, TXN, BRAT1, PHF3, MFAP1, ASGR1, BACH1, FAR2, UST, S100A13, LAMP1, SLC5A1, RBIS, SHFL, POM121, RNF103, CPN1, ERF, NDUFS8, QRFPR, ACTR6,
HEMGN, PPFIBP1, ATP5MG, QPCTL, SPOCD1, MLLT3, SPACA5, FZD8, VDAC2, ATAD3A, RPP21, ANKRD46, C3, MYO15B, NRF1, CMTM4, PELP1, CARINH, MRPS18B, LEPR, TCF7, CCDC51, NR2C1, CCRL2, ROCK1,
LYSMD3, CSHL1, TXNDC15, ZNF628, C5orf22, SP5, SNX19, ID3, CLCN6, PKMYT1, IGSF9, FAS, PIWIL1, SYPL2, HBB, RAPGEF5, TPST2, IMPA1, LIMCH1, ATF7IP2, PSAP, WDR35, ESYT2, WDR31, DRC1,
SLC25A42, ZNF280B, SAP30L, C12orf76, MAP2K5, DIPK2A, NDRG3, FANCA, GAL3ST2, HAUS7, DDX55, DNAJC18, DSC2, PDXK, COL28A1, EPO, PGAP6, DRG1, EVI5L, DPF2, AGPAT5, GNL2, RNF213, APH1B, KIAA0825,
NMRK1, NSUN5, ESPNL, GPS2, IRGQ, AP3D1, NDUFS3, SDC3, HEXIM2, NCOA1, NDUFA5, SLC24A1, BTG2, MAP6D1, AEBP2, GATM, SOX6, ERP44, UBASH3B, GCAT, TMEM243, UBE4B, CHMP5, PPP1R35, DORIP1,
GCH1, OVCA2, ZNF587B, MARVELD1, SDHB, MAD2L1BP, SNRNP40, PPP1R3D, TAFA2, UCP2, DNM2, MT-ND1, ITPRID2, PDCD2, DYNLT2, COL8A1, P2RY4, OSBP, ERAL1, WDR3, MFSD2A, IFT70A, CRYBG1, NDC1, RPL13,
MYL5, ATXN1L, MCRS1, RPE, CTSH, SQOR, ERC1, P4HA1, MAML1, CLIP1, MYL11, WWC1, ETV5, CFAP221, BSPRY, RUVBL1, TAGLN2, CARMIL3, SYNGAP1, TOR1B, SLMAP, MRAS, IL3RA, EIF4ENIF1, ZNF280C,
CES4A, SLC1A5, TMEM232, NFE2L3, DHTKD1, IRAK2, VAT1, RCOR1, ZNF724, PEX14, TRMT10C, ZNF699, PHTF1, TOP3A, RNPEPL1, GLYR1, GMDS, SLC52A2, CNTNAP4, DSC1, ATP13A5, CAB39, ZEB1, TTC7A, LGR5,
CDK8, MRPL30, SMARCD2, PIAS3, ZNF8, CEMIP, IVNS1ABP, THUMPD1, AASDH, MYO9B, RPS6KA6, SNX29, RTN4R, ST6GALNAC1, MYC, TIAM2, GRWD1, RNF11, ESYT3, AGPS, DYRK3, CPLX3, APPL2, LIN28B, SPTSSA,
DCUN1D2, LPCAT1, TPMT, NELFCD, CHURC1-FNTB, GIGYF1, CDK7, PELI3, KLF11, CCDC28B, IGSF11, TAL2, TULP4, TMEM141, TMEM273, CEP120, ZDHHC17, PET117, INPP5F, DSN1, SPIDR, TMEM38A, SORT1, BBX, C7,
POLR3A, COL6A5, GLG1, ZNRF2, ANKEF1, TIMM13, RTL8A, FANCL, NLGN1, NOM1, CTSB, STARD3NL, PPRC1, BST1, PLCH1, PARP2, HM13, RCOR3, PLD4, RNF6, MOB3A, HDGFL3, SP140, PHB2, ESR2,
PARP9, TNFRSF10A, H2BC11, BTBD8, BRD8, MAGI1, PPP3CA, ZFTA, PIK3CG, ART5, NRBF2, ZNF214, ST3GAL4, GLRX3, DENND6B, TCAF1, KDM1B, TPM3, KHDRBS1, FLOT1, FAM120A, EI24, CFAP144, GALNT6, TRMT112,
FBXL2, TMBIM6, SMAP2, SH2B1, IFNGR1, GAS2, ATOX1, SNRNP35, ARHGAP45, CAT, ARHGEF2, KRI1, ZFP91-CNTF, IL1R2, MNMIP1, AMMECR1L, PRSS12, PFKM, FCSK, ZNF607, RIC8A, PER3, CPNE8, IZUMO4, PBX4,
SLFN13, KLKB1, MFGE8, UBXN4, RORC, ZNF823, SCN4A, NEMP2, DDX56, BTG3, TPGS1, TENT2, PRSS36, RBM18, ZNF563, ZNF487, PALB2, TOMM22, TFRC, PHLPP2, PPIL3, PES1, SMCR8, HPGD, DUSP3,
SRP19, DYNLT4, CSGALNACT2, LPO, SHF, TCOF1, NONO, PDHX, ABRACL, HGH1, DGCR8, TRIM67, ASS1, STK11IP, MORN5, THAP6, FOXN2, QTRT2, LIMD1, NKX6-3, PPP1R13L, DUSP19, EPS15L1, SLC49A4, AP5Z1,
LSM12, PIK3CA, PPP1R3C, DPP4, FKSG49, S100P, SAMD13, LRP5, RP9, MSX2, NELFB, RNF130, IRF1, BBC3, CFAP69, LGALS4, ALDH3A1, PRPF19, MAEA, MRPL4, CPLANE2, CR1L, CAMSAP3, LIF, RPS6KA1,
ANKRD1, LTC4S, PCNA, TBX15, HECTD1, HDDC3, MYADM, PLD3, SEC11A, IRAK1BP1, STX17, TRPC4AP, ZSWIM7, EXOSC8, CDV3, CCR2, AP3M1, GYS1, RTN4IP1, FZD7, FXYD5, UBC, BATF3, SLC38A10, EEPD1,
GNPTG, WDR24, TMEM178A, SLC35G1, CSPG5, SAYSD1, DHRS7, SRP14, SLC44A2, PCK1, CIB4, TRIM45, WT1, RPS3, CRIPTO, HERC6, TEAD1, NIFK, LITAF, COL6A1, DELE1, UIMC1, RPL6, ROGDI, TSEN54,
MFSD8, RASIP1, ZSCAN9, EIF5A, MTRES1, CTNNBIP1, SLC38A2, PLXNB2, PPP1R36, APLF, ADAR, GPT2, RRP9, SAMD4A, RAI1, TNFRSF11B, ACSF3, TGS1, SEC61B, DDX39B, CCDC102B, DNAJB8, TSNAX, NDUFAF3, HSD17B11,
OTUB2, FPGT, APOC3, DUSP10, TRBV7-2, NECTIN2, FAM47E, CLEC2B, FBLN1, CALM3, TMEM186, DDX31, JCHAIN, SPATA20, DOT1L, DNAAF9, IQGAP3, ACTR3C, VGLL3, PSMD1, CALCB, HSPB1, ADNP2, CCAR2, PRDX1,
SH3BGRL, SSR4, SLC2A2, TUFM, VIRMA, MFF, RNF182, ERVFRD-1, HOXA10, KIAA2013, SACS, EPN2, PRKAR2A, BAHCC1, THSD7A, SIGIRR, RASGRP3, COL4A3, PPP1R10, ACOX1, SELENOK, QDPR, TOMM20, PSTK, BCDIN3D,
PDE4C, HMGB1, ANKFY1, ZYX, EEF1E1, SURF1, PRPF3, KCNK10, HRAS, MTX1, RSRC2, MRPL14, PSMC3, CXXC5, USP54, LIMA1, C1R, SLC26A3, ASAP2, AP3M2, TMEM42, RBM22, PRR12, TERF2IP, GATD3B,
RCAN1, MT-ND4L, MMP9, RANBP1, NAA10, ZBED4, CNPY4, MCM2, PRC1, SMARCC1, GPATCH2, SEC23B, AREG, LCP2, TMEM138, ANKDD1B, RNF115, IL15RA, INSIG1, BAK1, PPM1K, ORMDL3, DNAJB4, GPR15LG, GCHFR,
TRAPPC12, POU2AF3, TRIM15, CCT2, GRM4, REN, NEMP1, GMCL1, PPDPFL, NUP58, CSNK2A1, BCL2A1, GDF1, FKBP5, ZNF692, ZNF682, MCM10, MLH3, HSD17B12, ZMYND19, VPS33B, NEK10, NAA38, ZSCAN23, MRAP,
BMP8B, PDCD10, FIG4, RRP8, ATAD2, CIP2A, KATNA1, NCBP1, NDUFC2, GBE1, IQANK1, ADPRM, NPEPPS, CCNY, EXOC3L4, KLHL11, TRPM7, TAFAZZIN, PKD2L2, GABARAPL2, PIKFYVE, ZNF260, NDRG4, RAB9A, DYNLRB2,
SRP68, SP4, ZNF717, C14orf93, NOB1, PINX1, TMLHE, HSDL2, DOK3, KRCC1, SOX12, GET1, DHODH, RRAGC, SGCB, TEX264, ADD1, KIFC1, TOP2A, UBE2F, EBPL, CSF2RB, DNAJB2, TPCN2, PTGR3,
LEMD3, ZBTB8A, DNALI1, ARV1, PTPN6, ADAM17, STIL, RPL23, PLEKHG4B, RASSF2, ELL3, RFK, SLC35C1, RPAP2, UVSSA, TRMT6, POLR3C, DEMA1, ESD, RABL3, INKA2, PNKP, TMCC2, DENND3, MRPL1,
PLPPR1, KIF1B, BBS10, STARD7, PNMT, C2CD5, CARHSP1, TADA1, ALKBH5, ZSWIM3, AURKAIP1, ABHD17B, CCDC93, CYBRD1, RNF24, MRTO4, PLEKHA5, ZNF296, BABAM2, RIC1, OAZ2, PRDM15, CZIB, PKP3, AZI2,
WWTR1, TTLL6, UPF3A, NIBAN2, TM9SF1, BTBD9, NCOR2, MEF2A, DYRK1A, FAF1, NUDT1, MYO1A, DHRS9, RAB7A, MRPS6, IGF2BP2, TOR1AIP2, NDUFB9, VWA7, ISY1, FN3K, BMP2K, NPW, REV1, LDHA,
TMEM65, FASTKD1, CAMSAP1, SEMA3B, C19orf84, STAT3, GRK2, RGCC, LAMB3, LYPD3, TEX12, FEZ1, RPF2, USP12, PRELID1, ZNF35, SSBP4, PLSCR2, PKNOX1, DEGS2, CISD1, UBXN10, SYNJ2BP-COX16, MAN1A2, UFSP1,
RNF225, TSPAN17, EXTL2, ESRP2, DNM3, MRPS18C, KLHL2, DNAH14, IGF1R, LYSET, FBXO15, UQCC4, LY6K, CDH22, SUN2, RAB28, SRSF1, PIM2, KNOP1, TET2, DGKH, KIF13A, PDSS1, ACSM3, DHX16,
INPP4B, SEC16A, PLEKHG1, AGAP4, SLC35A2, ALDH3A2, IL18BP, PMVK, MAST2, GSTCD, GSE1, TRIM41, MIEN1, STAU1, OSR2, TBL2, PPP1R16B, MED28, UBASH3A, SMAP1, JMJD8, FOXL1, LMNA, WSCD2, TMEM229B,
TGFB1, PXYLP1, PC, LTV1, SKA2, C6orf89, ZNF518A, TPSG1, MRPL44, HBG2, ING5, DPYD, CLRN3, SOWAHB, NR2F2, GAPDH, HPS3, ADH1C, C5orf52, CLDN2, PTPRO, EGR4, CNTNAP2, HSD17B6, DGLUCY,
TDP2, SLC7A5, COPG2, GTPBP4, RACGAP1, SLC39A13, C8orf33, P2RY14, MFNG, TBCE, NAPA, ORMDL2, ALS2, NNMT, TIMM8B, CYP4Z1, NCAPD2, KRTAP9-6, POLH, MRPL36, RGS18, PPP1R37, CDKL1, SKIC3, GET3,
CIROZ, FLT3LG, RIT1, PDXDC1, CYP2D6, DIXDC1, ARHGEF10L, GSS, CCL25, FOXJ1, COG1, ZNF687, CAPG, CRIPAK, CNIH2, NACA, KCNN2, CRY2, SERBP1, SNCG, EREG, FAAP20, ABCB11, ABCA7, SELENOO,
SLC30A9, TRAJ42, ZNF221, FOXA2, ZNF701, DLGAP4, FAM162B, SMARCD3, CLDN14, PLAC9, TFPT, FADD, TREM1, CSDC2, MIF, DGCR2, CUEDC1, XPNPEP3, NFE2L2, SVIP, GRN, KLHL36, UCKL1, TFDP1, RAVER1,
PTPN21, TOMM7, COQ8B, CR2, EXO1, MXRA7, RIBC1, RELN, OXTR, EFHC1, ULK1, EIF4A3, MUCL3, MPP4, C1orf159, RAB27B, BTNL3, C1orf105, FEZ2, ABHD1, HTT, VCPIP1, IL18, MBTPS1, B3GNT4,
RPA2, UGT1A6, RBM10, TM2D2, H2BC3, DMXL2, DUSP4, SPOPL, LURAP1, OCIAD1, VMO1, HPRT1, THUMPD2, ESPN, SUMO1, TYRO3, PITX3, STRN, CDON, CWC27, DHRSX, IGF2R, PAQR3, C8A, AMZ1,
PEX3, CDHR1, PCYOX1L, EEF1AKMT1, DSCC1, MGAT5, SLC39A6, JAM3, RPL35, GLE1, ACHE, CLK4, DNAI4, TLCD1, DLG4, SULT1C2, SLC27A6, ZMYND15, ICAM2, EVA1B, HOXA3, KAT6A, CHST2, FBXO2, GLTP,
ZNF621, ARPC4, TMEM139, RFESD, LRRC52, AARSD1, NOP2, NDUFB2, RECQL, YTHDC1, MORN3, ZMIZ1, INIP, MRPS33, RNASE13, TUBAL3, TTLL12, GIMAP1-GIMAP5, ZNF101, TMEM150A, RALYL, DNAJA3, WLS, ZNF638, NOP9,
DNAJA1, SH3BP4, MPND, PAF1, SLC6A9, FSTL4, NDFIP2, MAP1A, CSRP2, PSMD14, HSD17B4, ABLIM2, HHAT, LXN, RFC5, PDE6D, PCGF5, LOC102723971, HACD2, ASIC4, OSBPL9, DEGS1, ZNF677, PLIN3, MIER2,
IGSF23, IFT80, NF1, ALG2, TPX2, ZNF836, ARHGEF17, SPATS2, RNGTT, RPH3AL, TMEM238L, GUCY1A1, C9orf72, OSGEP, ATP8B4, KIF25, PKIA, MTG1, TRPM4, MEF2B, TMEM147, KCNJ2, PPP4R1, AACS, ZNF765,
ZNF292, SEC23A, STAT6, GPAA1, UNG, ZNF709, GHDC, TPRG1L, ARHGEF9, SUMF2, BTG1, UMPS, PELI2, STK36, TMPRSS12, GABARAPL1, MARCHF6, KANSL1L, ATP6V1F, MESD, F8, PUS7L, SKIDA1, JUNB, MUC17,
HARBI1, WDR27, AKR1A1, COLGALT1, RTL8C, ATOH7, DLG2, TSEN2, TMPRSS13, G0S2, ZFP41, FBLIM1, DCP1B, CREBRF, ACAP2, REL, C18orf54, PIGS, EPHA7, IDH2, HSPA12A, CHCHD5, SREK1IP1, KLHL25, LIPT2,
HOXB3, SULT1C4, CSK, MGME1, CALM2, CLCN7, ENPP4, RGS1, KEL, LENG1, SARS2, RING1, FAM76A, EIF2B4, LZTR1, PFDN2, NOSIP, LBHD1, PPP1R42, SHLD2, CASKIN1, ARL5B, HCN3, CDK16, VAMP4,
ENAH, SSMEM1, ABHD11, PTGFR, CREBL2, PPP1R14A, MCM9, STX4, ZNF790, NPHS1, HACL2, PBDC1, LMTK2, ELMOD1, SLC35E3, SLTM, CYBA, TRIM13, HEATR5B, YTHDC2, RNASEK-C17orf49, ATP1B2, NCEH1, SLBP, LHFPL5,
IL34, AKAP10, MKLN1, INPP5A, FBXL17, PRSS16, TJP3, APBB2, ANP32A, DFFB, TSC22D1, NCAPH2, CEBPE, GPR107, PPP1CA, CAMSAP2, NABP1, INO80, SNAI1, CNPY3, MRM2, NOX3, TMA7, TNK2, FGFR2,
DERPC, HSCB, C19orf47, ALDH5A1, ASIC3, TM2D1, CYP4F3, ZNF559, MLH1, CNOT9, SLC38A8, ZNF521, REG4, DLX4, FHOD1, GSTP1, GRK5, SBF1, SLC12A8, PLCXD2, DYNLL1, PURA, KIAA0040, EIF3F, C1orf216,
SNX16, CHMP2A, CYB5R1, PCDH19, S100PBP, FER, TNRC18, ANKIB1, ANK2, IL23A, BYSL, TRIM23, CIMIP5, METTL5, ZCCHC24, ARL9, TRO, C1D, TMEM256-PLSCR3, DNAL1, STAM, REX1BD, ARHGEF3, TCEANC2, LHX6,
ELP3, FAM222A, ANKHD1, GPR180, MPP7, ST8SIA1, PARVG, RHOBTB2, EEF1D, HAUS6, SACK1H, CCDC159, CD320, RHBDD2, DIABLO, ABLIM1, CYTH3, SCN1B, GALNT10, ARF4, CRYBG2, POMGNT1, MAEL, PCYT1B, ACY3,
MAU2, DTNBP1, UBE2D4, BRWD3, FNBP1L, COX6C, DMD, OR52E5, CYTH4, CDK5R1, HTRA2, ATP6V0A1, COX4I1, UQCC1, CLDND1, CDC20, RUNDC3B, ZDHHC15, ATP10B, CLDN16, HHEX, SUFU, TMEM41A, F11, CELA2A,
GSTO2, CCDC24, CTDP1, PROX1, NARS1, DENND1C, U2SURP, RRP1, RECQL5, PITPNM3, MARF1, STXBP3, CYP20A1, LRRC1, GABRE, HEATR3, RNF44, PDGFD, USP50, GNG13, PGLYRP4, TTC23L, ANK1, FAM149B1, KIF18A,
ANKRD53, NLE1, DUSP14, COG7, CHMP3, FAM131B, KAT7, SC5D, EPHA6, REXO5, EPHB1, NUP62CL, PARVA, PIK3C2B, MRAP2, ZYG11B, USP2, CLASRP, UNC119B, BLTP3A, PLAC8, PRDM6, ARHGAP40, ANKS4B, TTF1,
NUBPL, SPHK2, CEND1, WDR54, BCL11A, TPD52, PIH1D2, DLL1, ADAT1, OPN3, TP53BP2, FREM1, RALGAPB, ME3, MTOR, TSPAN3, IKZF3, ZNF311, CD274, HPD, FAM228B, PPFIA2, HSPB9, LRP1, NKD2,
EGFLAM, ZNF764, IQCF2, BBS12, CNIH4, ZNF37A, PHLDB3, SYT5, ETV2, IGLV1-47, MED4, IP6K1, SDCCAG8, ZNF416, HECA, CYSRT1, UBE2E1, FBXO33, MPHOSPH10, SCGB1A1, CORO6, DUS2, PRR5, MTBP, ARIH2OS,
STAM2, BET1L, MT-ND6, CXCL2, PRKCD, GHITM, DEPDC7, FNTA, MTERF4, ANTKMT, LRP2, BAP1, ARHGAP25, UBE2V1, LCP1, H2BC15, CD247, NRP2, NCK1, KCNB1, SNX7, SPAG1, HSD17B2, ABCA4, DHX35,
DNTTIP1, CYB561, KIAA1549, CILK1, AHSP, SVOP, ADIPOR1, ULBP1, TOR1A, TP53, KANK1, GTF2E2, CEP250, HEXD, KCND2, RBFA, SPTB, WDR86, SLC7A1, LIN9, TOMM40L, MYDGF, SMARCA5, PISD, TMX3,
IL7R, RBM19, SLC30A5, NLRP3, FRA10AC1, VEPH1, MRPS2, OR51B5, PRSS27, TRGV1, PLIN1, HOXA11, SLC66A3, PEDS1, RSBN1, MAN2B1, ZNF625, PARP8, PLCH2, CLIC2, NIT1, KLHL20, CBX7, C11orf91, SLC25A23,
EPM2A, IGLV3-25, NOX5, TAF12, ARL14, SLC7A2, CEP76, CCND3, POLB, CHCHD2, IPO8, C6orf47, SLC25A5, SLC2A4RG, OTUD5, KIAA1191, SCAF8, PLCD3, ACSM6, ZNF654, SLC26A7, PLG, CTDNEP1, HMBS, NPHP3,
BMAL2, C1orf198, RPL14, MED22, ZC3H14, ARHGAP30, TFB2M, CHRNA4, NPM1, UBXN6, RENBP, RNFT2, PRPF4, MSRA, CDK5RAP2, PABPC4L, TJP2, MRPL41, NOMO1, FAM13B, C1QTNF2, DGKG, HARS1, FAM174B, PTEN,
ACOT7, WASF1, CFAP20DC, PLGRKT, TOMM6, AGAP2, DCBLD1, C8orf82, SASH3, PIAS1, NEDD1, JADE2, EDARADD, BAZ2A, NVL, CLU, LCN15, COPG1, SMS, OLFM2, C22orf39, KLF3, ARPC4-TTLL3, GCSAML, SAMD10,
SLC35E1, PPP1R26, SNX11, MRGBP, CISH, UBQLN1, MYT1, IFITM3, TOP2B, C11orf24, TECPR1, TBP, GALM, FBXL18, ABCF2, SMIM19, MVB12B, PIGC, AKT1S1, SUGT1, IFT27, RPS27, CENPH, AMIGO3, NELFE,
EHD3, CCDC74B, DDA1, ST3GAL5, MATN4, NEMF, ZFP36L1, PPP6R1, KDSR, SNX6, TNFRSF25, AP5M1, AFF4, CHN2, USP38, RAD17, TLN2, VRK3, DDIT4, SERPINA3, BECN1, BTK, MED18, CENPO, ASB3
